Organism: Rattus norvegicus
Source: miEAA, GO Annotations indirect mature

microRNAs (1):
rno-miR-34a-3p

microRNA set: macrophage colony-stimulating factor signaling pathway (GO:0038145)
